Organism: Macaca mulatta
Source: Gene Ontology annotations
Aspect: cellular component
Evidence codes: IBA biological aspect of ancestor

Genes annotated directly (2):
- RAG1 (recombination activating 1): part of, IBA
- RAG2 (recombination activating 2): part of, IBA

GO term: DNA recombinase complex
A protein-DNA complex consisting of a higher-order oligomer of strand exchange proteins (recombinases) on single-stranded DNA.
Identifier: GO:0097519
Parent terms: is a protein-DNA complex
